Disease: glycogen storage disease Ia
Species: Mus musculus
Database: Rat Genome Database disease ontology annotations
Description: A glycogen storage disease I that has material basis in homozygous or compound heterozygous mutation in the G6PC gene, which encodes glucose-6-phosphatase (G6Pase), on chromosome 17q21.
Identifier: DOID:2749
Synonyms: G6PC1-RELATED CONDITION; GLUCOSE-6-PHOSPHATASE DEFICIENCY; GLYCOGEN STORAGE DISEASE DUE TO GLUCOSE-6-PHOSPHATASE DEFICIENCY TYPE IA; glycogen storage disease type 1A; glycogen storage disease type IA; GSD1A
Parent terms: is a autosomal recessive disease; is a glycogen storage disease I
Evidence codes: IAGP association of genotype and phenotype; IMP mutant phenotype; ISO sequence orthology

Genes annotated directly (3):
- G6pc1 (glucose-6-phosphatase catalytic subunit 1): IAGP from MouseDO; IMP PMID:24717294; ISO from CTD; 3 more | treatment, ISO PMID:20389290
- Ass1 (argininosuccinate synthetase 1): ISO from ClinVar PMID:11708871
- Mmab (methylmalonic aciduria (cobalamin deficiency) cblB type homolog (human)): ISO from ClinVar PMID:24033266
